microRNA set: chr26 1639928 1640210
Species: Gallus gallus
Database: miEAA, miRBase Cluster precursor

microRNAs (2):
- gga-let-7k
- gga-let-7j
